Organism: Homo sapiens
Source: Harmonizome dataset BioGPS Human Cell Type and Tissue Gene Expression Profiles
Set type: cell type or tissue
Association: gene-cell type or tissue associations by differential expression of gene across cell types and tissues
Measurement: gene expression by microarray

High expression (1121):
PDK1, SUPV3L1, CHCHD4, POLR3G, DSCC1, DDB2, FAM86C1P, RGS13, SEH1L, CCDC51, MRTO4, DDX10, NDUFAF4, RPE, POLR1C, TNFSF9, ITGB3BP, TFB1M, NUDT8, PRMT3, RBBP8, BIK, IL9, CEPT1, BLMH,
MRPS30, LIAS, UBE2V2, RITA1, ATAD3A, AP3S1, CUTC, WEE1, USP48, FAM216A, LETMD1, ME2, AFG3L2, EIF5A, ACYP1, PRPF39, FASTKD1, CBR4, UCHL5, AFG2B, RPAP3, NLRP11, TIMCC, INTS13, PRKDC,
METTL17, COMMD8, GTF2E2, FASTKD3, RPL17, TRMT11, NOP16, MRPS27, PDCD2, CHI3L2, PDHA1, DEF8, PDHB, RNF8, TRIT1, POLR2K, RPAP1, POLR3K, KHDRBS1, SUPT16H, MDN1, FAM162A, RCC1, NTMT1, CLPX,
PDHX, POP5, MRPS33, PLEK, ERH, SRPK1, PARK7, DFFA, MAD2L1, SWAP70, TCERG1, MFAP1, NUTF2, LRRK1, HDHD5, SDHAF3, PUS7, NIT2, SF3B6, LARS2, TCP1, PARP2, CEP192, EIF2A, GNL3,
SNHG5, MRPS35, PTCD3, MTIF2, SLIRP, COA4, METAP1, RWDD2B, GLO1, RRP1B, EIF4E, IGHV5-78, EIF2S3, SRM, LRPPRC, MTREX, SNRPA1, GOT2, CSE1L, RUVBL1, PGD, SMNDC1, PAICS, UBE3A, PPA1,
IRAG2, SDAD1, CHCHD7, SLC25A26, EEF1E1, MFN1, RFX5, SREK1, SRRM1, RNMT, GTPBP4, MTO1, NCBP2, MRPL4, PFAS, DNPH1, KCNN3, WDR75, EXOSC5, LINC00339, VPREB3, IQCB1, APIP, NMU, CR2,
MCCC2, DTX1, CHEK2, CD70, ZNF267, SLC2A5, RASGRP3, PLK1, RPRD1A, TOMM22, IL10, TAF12, RPL23A, GGCT, ZNF232, PMAIP1, MRPS5, INTS10, NLE1, MRM3, TMCO6, FANCA, NUP62CL, EIF3J, LOC100505650,
MRPS34, PIM2, GDF9, ABHD3, MAIP1, PRMT5, WDR12, RADX, GOLGA2P5, MSANTD4, PLCXD1, METTL8, DLAT, RAD1, SS18L2, PSMA4, FABP5, RASSF6, WDR3, TAF2, MRPL13, UTP11, SNRPE, IARS2, ANKRD27,
PA2G4, FBXL4, SHPK, DUSP22, SCO1, RABGGTB, PMPCB, EZH2, WDR43, TXNDC17, DIMT1, PRPF38A, DNMT1, GPANK1, PLCG2, PPP2R2A, NAE1, PPM1A, SHBG, ANP32E, NHP2, SDR39U1, RBFA, GSX2, IGFBPL1,
TAF9, NAP1L1, NSMCE4A, C11ORF48, PCGF5, CCNB1IP1, TXNL4A, SLC25A32, RPL31, HSPA9, WNT10A, UTP6, FH, NDC1, PSMA3, TIMM44, TAF4B, BIRC3, PTTG3P, NUP153, UTP3, AGPAT5, ALKBH1, PFDN4, PTPN22,
SLC25A46, SIGMAR1, AIMP1, ALDH5A1, PRDM10, DNAJA3, SLC12A8, ORC6, STK26, ZFAND1, CHTF18, EXOSC7, SLC22A12, NIPSNAP1, RPL27, SGPP1, ACADM, GCSAM, TUFM, OLA1, SHLD2, TIMM13, BUB1B, ECI2, RABEPK,
C1D, MSH6, GBE1, SDHB, PITPNB, MCUB, RSL24D1, NOL11, MRPL48, PTRH2, TBCA, VARS2, MRPS25, POLR2H, ATIC, NOC2L, TTC27, UBE2E1, FAS, AICDA, RRN3P1, P2RX5, PROSER1, SLC29A1, RFC1,
THOP1, IL21R, SLC27A5, CLN6, KREMEN2, SLC25A10, GRHPR, METAP2, EEF2KMT, PROX1, SPIB, MTFR2, HELLS, CTPS1, C1QBP, BLK, SLC17A9, AMFR, RFC3, ENTR1, SHQ1, CMC4, WDR18, THG1L, FAM86B1,
U2AF2, NFE2L3, XPNPEP1, NARS1, MRPL39, DDX50, OR7G3, AXIN1, DNAJC11, NPM3, TIMM21, MRPL22, CENPF, ANP32A, IDH3B, PNP, FCAMR, TNIP2, CKAP5, CHORDC1, MRPL3, EMC6, APEX1, RUNX3, NUDC,
ATP5MK, A4GALT, CEP83, ASF1A, ANAPC10, CCNC, AK2, SMAP1, PDCD5, ENO1, TNNI3, CDK7, SSB, SNRPD1, E2F5, NDUFB5, PSMA2, MRPL46, MRPS14, MRS2, MIOS, TSLIG1, GTF3C3, CCT8, IPO7,
OXSM, TBC1D22A, ASMTL, SNRPB2, CDKN2A, ZNF589, MRPL45, PARP1, BNIP1, MND1, HDAC2, MRPL42, MAK16, RRP15, POLR1E, CDCA7, CHUK, NPM1, MTHFD2, EIF1AY, ZNF318, ATP5PO, EIF4B, HNRNPC, BTF3,
NOP56, NAA50, PSMA5, GCFC2, TIMM17A, HSPD1, ACTMAP, TTF2, SAMM50, SINHCAF, TACO1, ANKRD28, PPAT, RLIG1, EBPL, TCF3, HSPE1, HOXA1, OGFRL1, POU2AF1, DONSON, TP53, RABGAP1L, SNRPC, CD83,
SENP6, SNRPD2, DAP3, NOP14, CRYZ, DEK, YRDC, COX7B, EBNA1BP2, TWNK, YEATS2, RPL14, SAPCD2, EMG1, BCCIP, MRPS2, NEK6, MRPS18B, UBE2J1, ZNF195, METTL3, MLST8, NAA38, UBR5, GPI,
ADK, DNAJC2, PRDX1, H2AZ1, AUNIP, ALG3, CCT3, CDC123, RNASEH2A, DCK, TTLL12, DNAJC8, DESI2, WDR54, PYCR1, CHD7, DLEU1, HAT1, PSPH, FCRLA, TCTN1, CAAP1, GALNT14, ZCCHC7, HLA-DOB,
HLA-DQA1, MS4A1, KIF18B, WNT5A, PLS1, EBI3, STAP1, TIMM10, AIM2, DUSP2, HMMR, MTHFD1L, FANCI, CD72, SUSD3, MCM8, TMEM186, RPS6, MPHOSPH6, GRPEL1, ORAI2, RELB, SNHG12, PSMD14, SYNCRIP,
RAD51AP1, MDC1, SNRPF, SERBP1, ASPM, C18ORF21, TYMS, BORA, GNPNAT1, OSBPL10, VRK1, TBC1D29P, PEX5, BMS1, DHX15, SSBP1, MRPS28, SUMO4, CD22, TMEM161A, HLTF, HMCES, HMGN1, IMPDH2, ZNF18,
SKIC3, ASCC1, HNRNPL, VDAC1, LSM5, RPS17, NDUFV2, NAT10, TMEM177, RPL41, XPOT, C1orf50, ELOVL3, CDKN2C, CKS2, MANF, SLC16A1, NDUFS1, DAZAP1, EIF3M, NOAZFP, AIFM2, NDUFAF1, LPXN, NTHL1,
DNAAF2, SAAL1, CCT4, PFDN2, BAG2, MALSU1, UFL1, MRNIP, BCS1L, GNB1L, TIPRL, KPTN, P4HA1, IPO5, MAML3, SMARCA4, RPSA, ATP5F1C, PSMG2, UCHL3, ASCC3, RAD21, RPL28, ABCE1, PRPF4,
TEX10, TMX1, IARS1, POLE3, PRELID3B, GPN1, SLC7A11, PMPCA, ACTR6, FTSJ1, IMMT, CDCA5, CD79B, UQCRC2, SP140, PDCD11, MTERF3, NUDT2, FBL, VAMP1, ZBTB48, CCDC28B, HILPDA, PPIF, CDC7,
PCCB, PRKCI, CMSS1, RMDN1, RRAS2, COA1, UNC119, MRPL10, CPT1C, PTGES2, MAD2L2, SNAPC4, DESI1, NOPCHAP1, GTF3A, FBXO5, CEP55, NUDT18, PTGES3, ATP5ME, TIPIN, HNRNPA2B1, MTA1, TTK, DUT,
SNRPG, RBM12, ETFA, FKBP4, GON7, MLH1, RPL11, NDC80, SLC45A3, NSA2, PNN, KDM2B, OSBPL8, DKC1, CD40, PPP1CC, TRAF7, NOC3L, NUP37, U2SURP, CLPP, PLEKHA5, IDH3A, ADSL, DNA2,
DCUN1D5, PNKD, OIP5, CD27, FCRL2, ADAMDEC1, CENPM, CENPV, CD19, FAM30A, CAD, NUDT15, PPRC1, RPS21, MRPL35, MRPS7, MYL5, DNM1L, UTP4, PPP1R8, FGR, NDUFA10, ANKHD1, METTL18, COX15,
NDUFA7, PTER, MRPL17, PLGRKT, CAPN15, MAPK6, THOC7, NME1, NOB1, KGD4, RPUSD2, TRAF4, MTHFD1, METTL5, MRE11, DCP2, TXN, FKBPL, CACYBP, MRPS16, TSLIG3A, CSNK2A1, GGA2, IGLV6-57, SH2B2,
VDAC2, MRPL37, DNPEP, TFB2M, GARIN6, LYPLA1, EIF2S2, RLF, HMGA1, GLMN, OXA1L, CYC1, PAWR, LSM6, UBA2, VPS13A, EXOSC10, CNIH1, TASOR2, ST7L, ATAD2, NELFA, MCM4, PES1, PRKD3,
ARFGEF2, MRPL47, CARM1, NUDT3, PWP2, NANS, CLNS1A, MRPL2, BUB3, SRSF10, DLD, CEP76, ANKRD36, PRDX3, FDFT1, HAUS4, BZW2, CD38, EEF1A1, MCM3, WDR77, RANBP1, PPP2R5C, EIF3I, POLR1D,
NFKB2, AHSA1, POP1, TOPBP1, ALG6, KIF11, CDCA3, OR7E37P, RACGAP1, ICAM1, KIN, ECT2, TOMM20, PAXBP1, POLA2, ATP5PF, LETM1, LDHA, UQCRB, RPIA, CHAMP1, HSD17B7, SMS, NOLC1, MAPRE1,
FASTKD4, KNTC1, FTSJ3, TTC33, RGS16, DGUOK, TP63, AIFM1, TMEM106C, RP9, CCNA2, INSIG1, ANAPC5, GGH, CCT7, MCTS1, PHGDH, MRPS22, RPP40, RFC4, SLC35F2, LYPLAL1, RRM1, RIPK2, GTF3C2,
CD79A, PARG, EXOSC8, TRMT10C, TXNRD1, PKMYT1, TMEM63C, POLR2B, RBM15, GPN2, CS, RPS4Y1, UBE2T, SSBP2, RPS10, DPP3, DNAJA2, ZFC3H1, IMPDH1, AK4, NASP, PRC1, CDK1, CCNB1, MYBL1,
TMEM69, TRAF1, POLE2, CENPE, MKI67, PALD1, TCL1A, MYBPC2, MCM10, SLC25A15, DEPDC1, SMC2, SH3TC1, ANKZF1, SREBF2, NDUFAB1, INCENP, VKORC1L1, SHCBP1, KYAT1, MPHOSPH9, TOP3B, PCYOX1L, TRIAP1, GATD3,
CENPC, PRICKLE3, HNRNPR, NAT14, NOP10, TRMT5, RPA3, RPS18, MRPS31, DUSP12, RARS1, ADNP, SARS2, EYA4, NUP93, EIF4A1, TOMM70, LONP1, UCK2, PMS2P1, TAF1D, NUCLEOLIN, BDH1, RBX1, ZMYND19,
SET, IMP4, PSMB8, PGK1, PKN1, POLR3E, SUV39H1, MRPS26, MRPL23, NCOA3, CKS1B, NR2C1, URI1, AEN, THAP12, CISD1, DDX21, UBE2G1, PSMB5, MELK, RAD50, COQ5, KCTD9, RPUSD3, WFDC12,
IER3IP1, CXCL10, SNRPB, ZC3H15, DDX11, PSMB2, ZNF804A, GART, MTX2, MRPL11, APTX, NARS2, C1orf174, GRSF1, ECSIT, HINT1, RPS27A, HMBS, NCAPG2, COA7, MTFR1, GTPBP1, RPL23, TFDP2, TOP2A,
GLOD4, RIOX1, MBD3, ZWINT, SMC4, PPAN, IFI30, HLA-DRB1, CNOT1, MTR, KARS1, MRPS23, LHFPL2, LSM3, ALOX5, SEPTIN6, SSRP1, GPN3, SAP30, CNOT9, CPSF6, HMG20A, PRDM2, ATP5PB, RPS2,
EIF4G3, GINS1, MRPL15, CCNH, GSPT1, SMARCC1, CKAP2, PCNX4, PELI1, RPL9, TSR1, MANBA, MSH2, MCAT, RIOK2, LTA4H, ATP5F1D, COX7C, PSMG1, AHCY, NBEAL2, RPL6, CENPS, RPL26, EIF5B,
NADK, TSFM, UBE2C, MAP4K1, AURKB, SLC25A5, MEX3C, RCCD1, BCL2A1, HADH, CDCA4, CIAO1, E2F1, MALT1, NOA1, TK1, NFKBIE, NT5DC2, PUDP, ESPL1, CDC6, RPL39L, GINS2, PRIM1, PALS2,
DTL, ACAD9, CHCHD3, PDSS1, MARCHF1, CCT2, CDK5RAP1, PMS2P5, ACTL6A, HDDC2, PANK3, NCAPD3, JPT2, SQLE, KDM4A, SEPHS1, MRPL20, RRM2, TEDDM1, PPIH, EIPR1, SHMT2, SUMO1, ASB13, UPF2,
RRP7A, MYCBP, SLC4A7, PRMT1, ETF1, NBN, POLD2, XPO1, GARS1, TMEM135, DROSHA, TLR10, POLD4, PCLAF, RPS7, RRP12, RFTN1, SMYD3, CHAC1, COQ9, YTHDC2, MFNG, GEMIN6, RFC5, NCAPG,
MCOLN2, CCNG1, GCHFR, YARS1, MYBBP1A, HSPH1, CHURC1, FOXK2, DDX3Y, COPS2, CSTF1, POT1, RAD23B, CNOT10, NUP107, QRSL1, UBR7, TMEM123, HMGN2, PDCD10, TRMT13, TIAL1, SNRNP40, RNF4, RAB20,
TARDBP, BTBD1, PIGF, RTTN, TFDP1, PCGF6, GTF2H5, ALG13, RPL22, HK2, MICU2, ATR, RBM28, SESN2, SCO2, RPA1, FARSA, ABI3, ARL2, TMEM126B, CSK, ARMC1, BRCC3, RAN, SNHG3,
SLC29A2, BYSL, BRCA1, RPS3A, TMEM267, TIMELESS, PAM16, PCNA, PIH1D1, CAND1, ZNF593, ERAL1, LARP4, TRAP1, APEH, CHD1L, MRPL58, PHB2, PAX5, ATP5MF, OXSR1

Low expression (450):
ZSCAN9, CLTB, NFU1, ADD1, ALX3, YIPF3, SIGLEC15, RASL12, ACKR1, CORO1B, HMGN3, PRDX2, RAB4A, ZMYND11, NMRK1, PHLDA3, SDCBP, DENND5A, ZER1, INSIG2, BHLHE40, LAMP1, LRP3, CERS6, CYP4F2,
LGALS1, GFOD3P, GABARAP, IFITM2, MYL6, GNS, RNF146, BLVRA, P2RX6, ABHD10, IFITM1, C1QB, CRTC3, CTBP2, RAB5B, RNF130, STOM, WSB2, CTSB, GTF2I, RAB8B, CACNA2D2, RNF11, AHNAK, COLEC12,
ANXA2P2, AAK1, ARMCX5, UBE2E3, EPB41L2, SERINC3, AMIGO2, S100A6, OS9, RDX, SELENOW, H1-10, IFITM3, LTBP3, ABCA1, SPATS2L, CAPN2, CDK2AP1, SPTBN1, CCND2, HSPA1A, RXRA, IVD, MTMR3, TCEAL4,
VIM, TSC22D1, CHPT1, SLC16A8, OPN3, PTTG1IP, HK1, CST3, COG1, ZNF211, EFCAB14, MAP1LC3B, CYFIP1, MAGEH1, SSH3, CD63, ZYX, CTNNA1, ANXA5, DMBT1, CD59, ALDH2, GSN, NEK3, SLC31A2,
MGST3, DUSP3, TPT1, VSTM4, GNAI1, B3GNT3, GPX7, CDKN1C, CKAP4, DUSP1, ZSCAN18, SFXN3, WIPF2, TM2D3, GLUL, CTDSPL, RCN1, MICALL2, ACTN1, USP4, NCK2, HEBP1, SPARC, BSDC1, CBY1,
ADGRG1, PAM, CCDC92, RNASET2, HSPB1, ATG9A, MACF1, CEBPD, GPX1, NDRG1, PPP1R11, IL6ST, RPS6KA5, SLC2A3, PRMT2, TCEAL1, ARID4A, ZFYVE16, ITM2B, FAM106A, VEZF1, OSTM1, ULK2, ITGB2, ART1,
KDM2A, TUBG2, RAB31, ANXA2, BATF3, NAXD, ARHGAP1, MTSS1, GALNT11, FBXL5, MTF1, EFNB1, SMPDL3B, CZIB, CPT1A, LAPTM4B, SPSB3, CPNE3, LMO2, ANXA6, PDP1, MIMS2, LGALS3, MARCKS, TNFRSF1A,
TPSAB1, MPP1, YJU2B, TMEM168, CAPRIN2, GBF1, PRSS21, PMP22, LGALS8, FOXO3, BEX3, TPM1, NUCB1, RNF10, CPOX, CTTN, GNPDA1, PRDM1, DNAJB9, CD9, OPTN, NBR1, HTATIP2, ARMCX3, TSPYL1,
IFFO1, CALCOCO2, SH3YL1, MICAL2, RHOB, PRNP, TUFT1, HIPK1, H3-3B, EGLN2, ABR, ATG4A, IL17RB, SLC25A44, RAPGEF1, MSRB2, CHFR, CTSO, TSPAN5, C1orf21, SLC7A2, ENOSF1, AP3M2, ADAP2, ATP2B4,
VPS37B, ABCA2, IGFBP7, GNG11, RBM4B, TRIM52, ZFP36, ATPAF1, ADGRE1, PRTN3, TNFSF4, TIMP1, DLG3, SOS2, ABCA4, VASH1, ATP2A1, ACAA1, ATOSB, RGCC, QDPR, TMEM106B, DAPK1, NAPA, NPC1,
FLJ42627, PNRC1, PLTP, JUN, TRIM45, GABARAPL1, COXFA4L2, PON2, PCBD1, GSTT1, CLBA1, TP53BP2, NCOA1, PPP1R26, DHRS7, ITIH3, ABHD16A, FAH, CTLA4, SLIT3, PELI2, TGOLN2, CRYL1, ARFGAP3, WBP2,
AFF1, HAGH, HEBP2, SERINC1, TSPAN15, SCD5, TACC2, RAI14, LRRC41, MX1, CELF2, EXOC7, APBB1, RAMP1, SERPINF1, PDGFRB, LYRM9, SLC39A2, TRIM8, APP, COA3, ZFAND5, TMEM187, ALDH3A2, MYO15B,
ULK1, NOVA2, RAB3GAP1, VPS28, NUAK1, NHLH1, SH3BP5, ITIH5, GALC, SEMA4C, APPL2, SOCS2, ARHGAP29, SLC52A2, GP9, SERPINB6, PNMA1, LRRTM2, PILRA, CACNA1I, BMAL1, RETREG3, PHACTR2, LRRC17, PPM1F,
KRTAP5-8, FOLR1, FCGR2A, ATP1B1, UBXN4, OCRL, CBFA2T3, C12orf57, CYBRD1, RAP1GAP2, GPR137B, RCBTB2, KLF7, CDC42EP1, MTCH1, GAS6, KLF6, HSPA12A, SELENOS, SARAF, SNX7, LPIN1, CEMIP2, SPATA20, FCGRT,
GSTM3, TYROBP, DHRS9, STAT3, GSTA4, LAMA5, MAN2B2, IL1R1, ATP6V0E2, CYB5R3, DUSP6, FKBP9, KLF9, KCTD12, KRT9, DIP2C, APLP2, RHOBTB3, YPEL3, GGTLC2, KIAA1191, GPRASP1, PDLIM2, AXL, RIT1,
TPM2, CREBL2, LPIN2, FAM131A, RUSC1, CALM1, TOR1AIP1, APOE, PLXND1, DOK4, NRIP3, IRS1, ZFYVE21, CTDSP1, GSTM2, KLHL9, PARM1, ZMYND8, PURA, ZMIZ1, A2M, TMEM43, PLPP3, RTL8C, SPP1,
ATP6AP1, MARCHF2, RHOC, TDRD7, ORC4, STEAP3, TM2D1, ATP6V0D1, GJB1, RIPOR1, YPEL5, ZNF32, TSPYL4, SRGN, ARHGEF40, SMOX, PDZD8, MYO1F, LDLRAP1, TM9SF2, SLA, BAZ2B, CRAT, GSTP1, CACNA2D1,
WLS, MXRA7, NDEL1, NR1H2, TP53TG5, ARL1, KCNJ5, RETREG1, MVP, KLF2, ACTG1, AOPEP, PRKAR1A, MGST2, WDR55, DOP1A, TIMP3, FAM89B, SLC38A10, PLOD3, OR10H1, TCF7, SIRPA, SPART, RAB5C

Gene set: Leukemia_promyelocytic-HL-60
